# Houge-Janssens Syndrome 4

Organism: Rattus norvegicus
Source: Rat Genome Database disease ontology annotations
Evidence codes: ISO sequence orthology

A disease characterized by global developmental delay, hypotonia, delayed walking, variably impaired intellectual development, behavioral abnormalities, and poor or absent speech. Caused by heterozygous mutation in the PPP2R5C gene on chromosome 14q32.

Genes annotated directly (1):
- Ppp2r5c (protein phosphatase 2, regulatory subunit B', gamma): ISO from OMIM; ISO from ClinVar PMID:25741868

Identifier: DOID:9009342
Synonyms: HJS4; PPP2R5C-RELATED DISORDER
Parent terms: is a Houge-Janssens Syndrome
